Organism: Xenopus tropicalis
Source: Gene Ontology annotations
Aspect: molecular function
Evidence codes: IBA biological aspect of ancestor; IEA electronic annotation

Genes annotated directly (1):
- idi1: enables, IEA; IBA

GO term: isopentenyl-diphosphate delta-isomerase activity
Catalysis of the reaction: isopentenyl diphosphate = dimethylallyl diphosphate.
Identifier: GO:0004452
Synonyms: isopentenyl-diphosphate D-isomerase activity
Parent terms: is a intramolecular oxidoreductase activity, transposing C=C bonds
